Microphthalmia/Coloboma 9
Rattus norvegicus, Rat Genome Database disease ontology annotations

Identifier: DOID:9001920
Synonyms: isolated microphthalmia with coloboma 9; MCOPC9; MCOPCB9
Parent terms: is a Isolated Microphthalmia with Coloboma
Evidence codes: ISO sequence orthology

Genes annotated directly (1):
- Tenm3 (teneurin transmembrane protein 3): ISO from OMIM; ISO from ClinVar PMID:22766609
